Organism: Homo sapiens
Source: Enrichr library PFOCR Pathways 2023
Set type: genes read from a pathway figure of a published paper
Resource: https://pfocr.wikipathways.org/

Genes (15):
AXL CDCP1 CTNNB1 EGFR GSK3B HGF IL6R ILK JAK2 MET MOG PXN SRC STAT3 YAP1

Gene set: PMC6354556 F1
Study: PMC6354556
